Organism: Gallus gallus
Source: Gene Ontology annotations
Aspect: molecular function
Evidence codes: IBA biological aspect of ancestor; IEA electronic annotation

Genes annotated directly (8):
- DHX37 (DEAH-box helicase 37): enables, IEA
- DIEXF (digestive organ expansion factor homolog (zebrafish)): enables, IEA; IBA
- PDCD11 (programmed cell death 11): enables, IBA
- PRKDC (protein kinase, DNA-activated, catalytic polypeptide): enables, IEA
- RRP9 (ribosomal RNA processing 9, U3 small nucleolar RNA binding protein): contributes to, IEA | enables, IEA; IBA
- TBL3 (transducin beta like 3): enables, IBA
- UTP6 (UTP6, small subunit processome component): enables, IBA
- XRCC5 (X-ray repair cross complementing 5): enables, IEA

GO term: U3 snoRNA binding
Binding to a U3 small nucleolar RNA.
Identifier: GO:0034511
Parent terms: is a snoRNA binding
